negative regulation of JUN kinase activity
Sus scrofa, Gene Ontology annotations

Any process that stops, prevents, or reduces the frequency, rate or extent of JUN kinase activity.

Identifier: GO:0043508
Synonyms: down regulation of JNK activity; down-regulation of JNK activity; downregulation of JNK activity; negative regulation of JUNK activity
Parent terms: is a negative regulation of MAP kinase activity; is a regulation of JUN kinase activity; is a negative regulation of JNK cascade
Aspect: biological process
Evidence codes: IBA biological aspect of ancestor

Genes annotated directly (1):
- AIDA (axin interactor, dorsalization associated): involved in, IBA
